Relations of Homo sapiens DHRS7 in curated interaction databases, through Pathway Commons

DHRS7 interacts with ATG2A (IntAct) [PMID 31412244]; ATP2A1 (BioGRID) [PMID 34079125]; ATP2B2 (IntAct/BioGRID) [PMID 28514442, 33961781]; B3GAT1 (BioGRID) [PMID 34079125]; BCAP31 (BioGRID) [PMID 34079125]; BTN2A3P (BioGRID) [PMID 33961781]; C3orf52 (BioGRID) [PMID 33961781]; CA9 (BioGRID) [PMID 28692057]; CCR1 (BioGRID) [PMID 33961781]; CD177 (IntAct) [PMID 21193407]; CFTR (IntAct) [PMID 36012204]; CHRNA9 (IntAct/BioGRID) [PMID 26186194, 28514442, 33961781]; CHRNB2 (BioGRID) [PMID 33961781]; CHRND (IntAct/BioGRID) [PMID 28514442, 33961781]; CKAP4 (BioGRID) [PMID 34079125]; CLEC4D (BioGRID) [PMID 34709727]; CLEC4E (BioGRID) [PMID 34709727]; CLRN2 (BioGRID) [PMID 33961781]; CLUAP1 (BioGRID) [PMID 29615496]; CNPY3 (BioGRID) [PMID 36966971]; CNR2 (IntAct/BioGRID) [PMID 31616248]; COPA (BioGRID) [PMID 35271311]; COPB2 (BioGRID) [PMID 35271311]; COPE (BioGRID) [PMID 35271311]; COPG1 (BioGRID) [PMID 35271311].
DHRS7 interacts with CPNE5 (IntAct/BioGRID) [PMID 28514442, 33961781]; DERL1 (BioGRID) [PMID 34079125]; DNAJC1 (BioGRID) [PMID 33957083]; DNAJC25 (BioGRID) [PMID 33957083]; DPP4 (BioGRID) [PMID 34709727]; ELOVL5 (BioGRID) [PMID 34079125]; EMD (BioGRID) [PMID 34079125]; ENTREP3 (IntAct/BioGRID) [PMID 28514442]; ERGIC1 (BioGRID) [PMID 34079125]; ESYT1 (BioGRID) [PMID 35271311]; ETV5 (IntAct/BioGRID) [PMID 21988832]; EVA1B (BioGRID) [PMID 33961781]; EVA1C (IntAct/BioGRID) [PMID 26186194, 28514442, 33961781]; EVC2 (IntAct/BioGRID) [PMID 26638075]; FAM234B (IntAct/BioGRID) [PMID 28514442, 33961781]; FSD2 (IntAct/BioGRID) [PMID 30021884]; GJD3 (BioGRID) [PMID 34079125]; GLP1R (BioGRID) [PMID 28597972]; GPM6B (BioGRID) [PMID 33961781]; GRPR (IntAct/BioGRID) [PMID 28514442, 33961781]; HLA-DMB (BioGRID) [PMID 26186194]; HRAS (IntAct) [PMID 30194290]; HRH1 (IntAct/BioGRID) [PMID 28298427]; HSD17B11 (BioGRID) [PMID 34079125]; HSD3B7 (BioGRID) [PMID 34079125].
DHRS7 interacts with HSPA8 (BioGRID) [PMID 32687490]; HTR3E (BioGRID) [PMID 26186194]; IL20RB (IntAct/BioGRID) [PMID 26186194, 28514442]; IL22RA1 (BioGRID) [PMID 33961781]; IL9R (BioGRID) [PMID 26186194]; ITGA8 (BioGRID) [PMID 33961781]; KCNA2 (BioGRID) [PMID 33961781]; KRAS (IntAct/BioGRID) [PMID 30194290]; LAMP2 (BioGRID) [PMID 34079125]; LAMP3 (BioGRID) [PMID 34079125]; LCTL (BioGRID) [PMID 33961781]; LMAN1 (BioGRID) [PMID 34079125]; LMBR1L (BioGRID) [PMID 31073040]; LMNA (BioGRID) [PMID 32344865]; LMNB1 (BioGRID) [PMID 34079125]; LNPK (BioGRID) [PMID 34079125]; LRRC59 (BioGRID) [PMID 34079125]; MAPT (IntAct) [PMID 35063084]; MARCHF4 (BioGRID) [PMID 33961781]; MARCKS (BioGRID) [PMID 34079125]; MCOLN3 (IntAct/BioGRID) [PMID 26186194, 28514442, 33961781]; NPTN (BioGRID) [PMID 33961781]; NRAS (IntAct/BioGRID) [PMID 30194290]; NUP35 (BioGRID) [PMID 32344865]; OR10H2 (BioGRID) [PMID 33961781].
DHRS7 interacts with OTULINL (BioGRID) [PMID 31056421]; PANX1 (BioGRID) [PMID 34079125]; PCDHA3 (IntAct/BioGRID) [PMID 28514442, 33961781]; PCDHAC2 (IntAct/BioGRID) [PMID 28514442, 33961781]; PCDHGA4 (BioGRID) [PMID 33961781]; PCDHGA5 (IntAct/BioGRID) [PMID 28514442, 33961781]; PCDHGB4 (IntAct/BioGRID) [PMID 28514442, 33961781]; PCDHGB5 (BioGRID) [PMID 33961781]; PCDHGC4 (BioGRID) [PMID 33961781]; PIGH (BioGRID) [PMID 33961781]; PLXDC2 (IntAct/BioGRID) [PMID 28514442, 33961781]; POPDC2 (BioGRID) [PMID 26186194]; PTCH2 (BioGRID) [PMID 33961781]; PTGER3 (IntAct/BioGRID) [PMID 26186194, 28514442, 33961781]; PTPN1 (BioGRID) [PMID 32877691]; RAB5C (BioGRID) [PMID 34079125]; RAB7A (BioGRID) [PMID 34432599]; REEP5 (BioGRID) [PMID 34079125]; RHOG (BioGRID) [PMID 31871319]; RICTOR (IntAct) [PMID 17461779]; RNF13 (BioGRID) [PMID 33961781]; RNF4 (BioGRID) [PMID 29180619]; RPN1 (BioGRID) [PMID 34079125]; RPN2 (BioGRID) [PMID 34079125]; RPS9 (IntAct) [PMID 17461779].
DHRS7 interacts with RTN4 (BioGRID) [PMID 35271311]; RXFP1 (BioGRID) [PMID 33961781]; SACM1L (IntAct/BioGRID) [PMID 32296183]; SCAP (BioGRID) [PMID 33961781]; SCN1B (BioGRID) [PMID 33961781]; SCN3B (IntAct/BioGRID) [PMID 28514442, 33961781]; SEC61B (BioGRID) [PMID 34079125]; SEC62 (BioGRID) [PMID 34079125]; SIDT2 (BioGRID) [PMID 33961781]; SLC22A4 (BioGRID) [PMID 33961781]; SPINT2 (IntAct/BioGRID) [PMID 26186194, 28514442, 33961781]; SRPRB (IntAct/BioGRID) [PMID 26186194, 28514442, 33961781]; SSR1 (BioGRID) [PMID 34079125]; ST7 (BioGRID) [PMID 29395067]; STIM1 (BioGRID) [PMID 34079125]; SUCLA2 (IntAct/BioGRID) [PMID 30021884]; SYVN1 (BioGRID) [PMID 31056421]; TCTN2 (IntAct/BioGRID) [PMID 26638075]; TCTN3 (IntAct/BioGRID) [PMID 26638075]; TGFA (BioGRID) [PMID 33961781]; TLR5 (IntAct/BioGRID) [PMID 28514442, 33961781]; TMEM120A (IntAct) [PMID 32296183]; TMEM17 (IntAct/BioGRID) [PMID 26638075]; TMEM216 (IntAct/BioGRID) [PMID 26638075]; TMEM268 (BioGRID) [PMID 33961781].
DHRS7 interacts with TMEM30A (IntAct/BioGRID) [PMID 26186194, 28514442, 33961781]; TMPRSS11B (BioGRID) [PMID 34709727]; TMPRSS3 (IntAct/BioGRID) [PMID 28514442, 33961781]; TMPRSS4 (BioGRID) [PMID 34709727]; TMT1A (BioGRID) [PMID 34079125]; TNFRSF1A (IntAct/BioGRID) [PMID 28514442, 33961781]; TREML2 (IntAct/BioGRID) [PMID 26186194, 28514442, 33961781]; TRIM67 (BioGRID) [PMID 36215168]; TSPAN17 (IntAct/BioGRID) [PMID 26186194, 28514442]; TTYH1 (BioGRID) [PMID 33961781]; UBQLN2 (BioGRID) [PMID 30442662]; VAPB (BioGRID) [PMID 35271311]; ZDHHC12 (BioGRID) [PMID 33961781].